# general transcription initiation factor activity

Organism: Xenopus tropicalis
Source: Gene Ontology annotations
Aspect: molecular function
Evidence codes: IBA biological aspect of ancestor; IEA electronic annotation

A molecular function required for core promoter activity that mediates the assembly of the RNA polymerase holoenzyme at promoter DNA to form the pre-initiation complex (PIC). General transcription factors (GTFs) bind to and open promoter DNA, initiate RNA synthesis and stimulate the escape of the polymerase from the promoter. Not all subunits of the general transcription factor are necessarily present at all promoters to initiate transcription. GTFs act at each promoter, although the exact subunit composition at individual promoters may vary.

Genes annotated directly (2):
- tbpl1 (TATA-box binding protein like 1): enables, IBA
- dr1 (down-regulator of transcription 1): enables, IEA

Further genes annotated to more specific terms (27):
brf2 dlx4 drap1 gtf2a2 gtf2b gtf2e2 gtf2f1 gtf3c1 gtf3c2 gtf3c5 LOC101734916 rrn3 snapc2 taf1 taf10 taf11 taf2 taf4 taf4b taf5 taf6 taf6l taf7L taf9b tbp
tbpl2 ubtf

Identifier: GO:0140223
Synonyms: basal transcription factor activity; general transcription factor activity; GTF activity
Parent terms: is a molecular_function
Child terms with annotated genes: RNA polymerase III general transcription initiation factor activity (5); RNA polymerase I general transcription initiation factor activity (3); RNA polymerase II general transcription initiation factor activity (20)
